# PMC10363146-41598 2023 38681 MOESM1 ESM.pdf-487-ZNF460 ZNF460

Organism: Homo sapiens
Source: Enrichr library Rummagene transcription factors
Set type: gene sets mined from supplementary tables of open-access papers
Resource: https://rummagene.com/

Genes (27):
SIRPG PARP8 UBAP1 GMFG VGLL2 PRKCB TASL VAV1 HCST LY96 CDKN2B LY6H CDKN2A RBM24 FOXN2 SIRPB1 SPIB RNF19B CMTM3 SAMD3 TXLNA S100B LRRC15 STAT4 CCN2
MAP7D1 FAM114A1

Study: PMC10363146
